Hypoplastic aortic arch
Homo sapiens, Human Phenotype Ontology gene annotations

Underdevelopment of the arch of aorta.

Identifier: HP:0012304
Synonyms: Aortic arch hypoplasia; Underdeveloped aortic arch
Parent terms: is a Abnormal aortic arch morphology
Child terms with annotated genes: Aortic isthmus hypoplasia (3)

Genes with this phenotype in their diseases (15):
- BCOR (BCL6 corepressor): microphthalmia, syndromic 2 (OMIM:300166, 1/11)
- PPP1CB (protein phosphatase 1 catalytic subunit beta): Noonan syndrome-like disorder with loose anagen hair 2 (OMIM:617506, 1/8)
- MAP3K7 (mitogen-activated protein kinase kinase kinase 7): cardiospondylocarpofacial syndrome (OMIM:157800, 1/1)
- PUF60 (poly(U) binding splicing factor 60): 8q24.3 microdeletion syndrome (ORPHA:508488, occasional)
- CIROZ (ciliated left-right organizer protein containing ZP-N domains): visceral heterotaxy 14 (OMIM:621080, 1/17)
- NKX2-5 (NK2 homeobox 5): Hypoplastic left heart syndrome (ORPHA:2248, frequent)
- UGGT1 (UDP-glucose glycoprotein glucosyltransferase 1): Congenital disorder of glycosylation, type IICC (OMIM:621381, 1/1)
- CIROP (ciliated left-right organizer metallopeptidase): visceral heterotaxy 12 (OMIM:619702, 2/21)
- PPP2R1A (protein phosphatase 2 scaffold subunit Aalpha): Houge-Janssens syndrome type 2 (ORPHA:457284, occasional)
- CCT3 (chaperonin containing TCP1 subunit 3): neurodevelopmental disorder with speech or visual impairment and brain hypomyelination (OMIM:621034, 1/1)
- FOXF1 (forkhead box F1): alveolar capillary dysplasia with misalignment of pulmonary veins (OMIM:265380, 2/37)
- GJA1 (gap junction protein alpha 1): Hypoplastic left heart syndrome (ORPHA:2248, frequent)
- SCAF4 (SR-related CTD associated factor 4): Fliedner-Zweier syndrome (OMIM:620511, 1/5)
- ZIC3 (Zic family zinc finger 3): heterotaxy, visceral, 1, X-linked (OMIM:306955, 1/2)
- GNB2 (G protein subunit beta 2): neurodevelopmental disorder with hypotonia and dysmorphic facies (OMIM:619503, 1/12)

Further genes annotated to more specific terms (3):
- JKAMP (JNK1/MAPK8 associated membrane protein)
- EP300 (EP300 lysine acetyltransferase)
- CREBBP (CREB binding lysine acetyltransferase)
